Organism: Homo sapiens
Source: miEAA, miRTarBase mature

microRNAs (25):
hsa-miR-1-5p, hsa-miR-129-5p, hsa-miR-1305, hsa-miR-1306-5p, hsa-miR-1915-3p, hsa-miR-1976, hsa-miR-3157-5p, hsa-miR-335-3p, hsa-miR-370-3p, hsa-miR-375-3p, hsa-miR-3977, hsa-miR-4279, hsa-miR-4444, hsa-miR-455-3p, hsa-miR-4698, hsa-miR-4726-3p, hsa-miR-4803, hsa-miR-498-5p, hsa-miR-5003-3p, hsa-miR-607, hsa-miR-6764-5p, hsa-miR-6840-3p, hsa-miR-6893-3p, hsa-miR-8055, hsa-miR-8063

microRNA set: GALM
